nucleus (part 1 of 2)
Xenopus laevis, Gene Ontology annotations

A membrane-bounded organelle of eukaryotic cells in which chromosomes are housed and replicated. In most cells, the nucleus contains all of the cell's chromosomes except the organellar chromosomes, and is the site of RNA synthesis and processing. In some species, or in specialized cell types, RNA metabolism or DNA replication may be absent.

Identifier: GO:0005634
Synonyms: cell nucleus
Parent terms: is a intracellular membrane-bounded organelle
Child terms with annotated genes: nuclear envelope (170); nuclear lumen (913); nuclear inclusion body (4); nuclear protein-containing complex (525)
Aspect: cellular component
Further genes annotated only to more specific terms: 553
Evidence codes: IC inferred by curator; IDA direct assay; IEA electronic annotation; IMP mutant phenotype; ISA sequence alignment; ISS sequence or structural similarity; NAS non-traceable author statement

Genes annotated directly (119):
- actr3.S (ARP3 actin-related protein 3 homolog S homeolog): located in, IDA PMID:29925947; IEA
- arpc1a.S (actin related protein 2/3 complex subunit 1A S homeolog): located in, IDA PMID:29925947; IEA
- arpc5l.L (actin related protein 2/3 complex subunit 5-like L homeolog): located in, IDA PMID:29925947; IEA
- btf3.S (basic transcription factor 3 S homeolog): located in, IDA PMID:30242148
- c2h2orf49.L (chromosome 2 C2orf49 homolog L homeolog): located in, NAS PMID:16680723; ISS; IEA
- ccdc89.L (coiled-coil domain containing 89 L homeolog): located in, IDA PMID:14648848; IEA
- cirbp.S (cold inducible RNA binding protein S homeolog): located in, IDA PMID:12466543
- crx.L (cone-rod homeobox L homeolog): located in, IDA PMID:16903786; IEA
- csnk1d.S (casein kinase 1 delta S homeolog): located in, IDA PMID:15893604; IEA
- ctnnb1.L (catenin beta 1 L homeolog): located in, IDA PMID:15163629; IDA PMID:20823067; IEA
- cxcr4.L (C-X-C motif chemokine receptor 4 L homeolog): located in, IDA PMID:15740585; IEA
- ddx4.L (DEAD-box helicase 4 L homeolog): located in, IDA PMID:8150200; IEA
- ddx6.L (DEAD-box helicase 6 L homeolog): located in, IDA PMID:9023105; IEA
- dusp1.L (dual specificity phosphatase 1 L homeolog): located in, IDA PMID:7593328; IEA
- dvl2.L (dishevelled segment polarity protein 2 L homeolog): located in, IDA PMID:11970895; IEA
- elavl1.L (ELAV like RNA binding protein 1 L homeolog): located in, IDA PMID:19458392; IEA
- elavl1.S (ELAV like RNA binding protein 1 S homeolog): located in, IDA PMID:19458392; IEA
- endoul.L (endonuclease, poly(U) specific like L homeolog): located in, IDA PMID:12571235; IEA
- fbxo5.S (F-box protein 5 S homeolog): located in, IDA PMID:11389834; IDA PMID:17159919; IEA
- fen1.L (flap structure-specific endonuclease 1 L homeolog): located in, IDA PMID:9852084; IEA
- fen1.S (flap structure-specific endonuclease 1 S homeolog): located in, IDA PMID:9852084; IEA
- foxa1.L (forkhead box A1 L homeolog): located in, NAS PMID:15656969; IEA
- foxa1.S (forkhead box A1 S homeolog): located in, NAS PMID:15656969; IEA
- foxa2.L (forkhead box A2 L homeolog): located in, IC PMID:7739038; ISS; IEA
- foxa4.L (forkhead box A4 L homeolog): located in, IC PMID:15128667; NAS PMID:15656969; IEA
- foxa4.S (forkhead box A4 S homeolog): located in, NAS PMID:15656969; IEA
- foxb1.S (forkhead box B1 S homeolog): located in, NAS PMID:15656969; ISS; IEA
- foxb2.S (forkhead box B2 S homeolog): located in, NAS PMID:15656969; IEA
- foxc2.L (forkhead box C2 L homeolog): located in, NAS PMID:15656969; IEA
- foxc2.S (forkhead box C2 S homeolog): located in, NAS PMID:15656969; IEA
- foxd1.L (forkhead box D1 L homeolog): located in, IDA PMID:9811586; IEA
- foxd2.S (forkhead box D2 S homeolog): located in, NAS PMID:15656969; IEA
- foxd3.L (forkhead box D3 L homeolog): located in, IDA PMID:17138566; IEA
- foxd4l1.2.L (forkhead box D4 like 1, gene 2 L homeolog): located in, NAS PMID:15656969; ISS; IEA
- foxd4l1.S (forkhead box D4 like 1, gene 1 S homeolog): located in, IDA PMID:11401404; NAS PMID:15656969; IEA
- foxe3.L (forkhead box E3 L homeolog): located in, NAS PMID:15656969; IEA
- foxf1.L (forkhead box F1 L homeolog): located in, NAS PMID:15656969; IEA
- foxf1.S (forkhead box F1 S homeolog): located in, NAS PMID:15656969; IEA
- foxg1.L (forkhead box G1 L homeolog): located in, NAS PMID:15656969; IEA
- foxh1.L (forkhead box H1 L homeolog): located in, IDA PMID:8878477; IEA
- foxi3.2.S (forkhead box I3, gene 2 S homeolog): located in, IDA PMID:8735935; IEA
- foxj1.L (forkhead box J1 L homeolog): located in, NAS PMID:15656969; ISS; IEA
- foxj1.S (forkhead box J1 S homeolog): located in, NAS PMID:15656969; ISS; IEA
- foxk2.L (forkhead box K2 L homeolog): located in, NAS PMID:15656969; ISS; IEA
- foxo1.L (forkhead box O1 L homeolog): located in, ISS; IEA; ISS PMID:22510882
- foxp2.L (forkhead box P2 L homeolog): located in, NAS PMID:16609867; IEA
- foxp4.S (forkhead box P4 S homeolog): located in, NAS PMID:16609867; IEA
- gata4.S (GATA binding protein 4 S homeolog): located in, IDA PMID:9566909; IEA
- gata5.S (GATA binding protein 5 S homeolog): located in, IDA PMID:9566909; IEA
- gata6.L (GATA binding protein 6 L homeolog): located in, IC PMID:9029155; IEA
- gins4.L (GINS complex subunit 4 (Sld5 homolog) L homeolog): located in, IDA PMID:12730133; IEA
- gli1.S (GLI family zinc finger 1 S homeolog): is active in, IDA PMID:10375510 | located in, IEA; ISS
- gmnc.S (geminin coiled-coil domain containing S homeolog): located in, IDA PMID:20383140; IEA
- h1-8.S (H1.8 linker histone S homeolog): located in, IDA PMID:3060404; IEA
- hesx1.L (HESX homeobox 1 L homeolog): located in, IDA PMID:18297730; IEA
- hey1.S (hes related family bHLH transcription factor with YRPW motif 1 S homeolog): located in, IDA PMID:14648848; IEA
- ilf3.S (interleukin enhancer binding factor 3 S homeolog): located in, IDA PMID:10899122; IDA PMID:18636753; IDA PMID:9710639; IEA
- irx1.L (iroquois homeobox 1 L homeolog): located in, IC PMID:11171338; IEA; ISS
- irx3.L (iroquois homeobox 3 L homeolog): located in, IEA; ISS; ISA PMID:10457021
- lhx1.L (LIM homeobox 1 L homeolog): located in, IDA PMID:8793615; ISS; IEA
- mad2l2.S (mitotic arrest deficient 2 like 2 S homeolog): located in, IDA PMID:11459825; IEA
- mcidas.S (multiciliate differentiation and DNA synthesis associated cell cycle protein S homeolog): located in, IDA PMID:22231168; IEA
- mcmbp.L (minichromosome maintenance complex binding protein L homeolog): located in, IDA PMID:21196493; IEA
- mef2a.L (myocyte enhancer factor 2A L homeolog): located in, IC PMID:7813786; IEA
- meis1.S (Meis homeobox 1 S homeolog): located in, IDA PMID:11960001; IEA
- mix1.S (Mix paired homeobox S homeolog): located in, IC PMID:12710967; IEA
- nap1l1.S (nucleosome assembly protein 1 like 1 S homeolog): located in, IDA PMID:14550533; IEA
- nkx3-1.S (NK3 homeobox 1 S homeolog): located in, NAS PMID:12454933; IEA
- nkx3-2.S (NK3 homeobox 2 S homeolog): located in, NAS PMID:9013932; IEA
- nkx3-3.S (NK3 homeobox 2 S homeolog): located in, NAS PMID:10022957; IEA
- not.S (notochord homeobox S homeolog): located in, IC PMID:11585804; IEA
- nr6a1.S (nuclear receptor subfamily 6 group A member 1 S homeolog): located in, IDA PMID:10349627; IDA PMID:9025060; IEA
- nudt16.L (nudix hydrolase 16 L homeolog): located in, IDA PMID:15053875; ISS; IEA
- osr2.S (odd-skipped related transcription factor 2 S homeolog): located in, IC PMID:17011543; IEA
- otx2.S (orthodenticle homeobox 2 S homeolog): located in, IC PMID:12710967; IEA
- pabpn1.S (poly(A) binding protein, nuclear 1 S homeolog): located in, IDA PMID:11677061; IEA
- patl2.L (protein associated with topoisomerase II homolog 2 L homeolog): located in, IDA PMID:20471969; IDA PMID:20826699; IEA
- pbx1.S (pre-B-cell leukemia homeobox 1 S homeolog): located in, IDA PMID:11960001; IEA
- pgat.L (Primordial germ cell-associated transcript protein L homeolog): located in, IDA PMID:16216237; IEA
- pou2f1.S (POU class 2 homeobox 1 S homeolog): located in, IDA PMID:2017364; IDA PMID:7542467; IEA
- pou5f3.2.L (POU class 5 homeobox 3, gene 2 L homeolog): located in, IC PMID:15292233; IEA
- prmt5.S (protein arginine methyltransferase 5 S homeolog): located in, IDA PMID:15583029; IEA
- qki.S (QKI, KH domain containing, RNA binding S homeolog): located in, IMP PMID:9303534; IEA
- rcor2.L (REST corepressor 2 L homeolog): located in, IDA PMID:20331974; IEA
- ripply2.2.S (ripply2 homolog, gene 2 S homeolog): located in, IDA PMID:16586348; IEA
- ripply2.S (ripply transcriptional repressor 2 S homeolog): located in, NAS PMID:16971787; IEA
- ripply3.S (ripply transcriptional repressor 3 S homeolog): located in, IDA PMID:19247927; IEA
- rita1.L (RBPJ interacting and tubulin associated 1 L homeolog): located in, IDA PMID:21102556; IEA
- rmnd5a.L (required for meiotic nuclear division 5 homolog A L homeolog): located in, IDA PMID:25793641; ISS
- rtn1.L (reticulon 1 L homeolog): located in, IDA PMID:17969151; IEA
- rtn1.S (reticulon 1 S homeolog): located in, IEA; ISS PMID:17969151
- sia1.L (siamois homeodomain 1 L homeolog): located in, IC PMID:12710967; IC PMID:9371792; IEA
- sox11.L (SRY-box 11 L homeolog): located in, IC PMID:9332350; IEA
- sox11.S (SRY-box 11 S homeolog): located in, IC PMID:9332350; IEA
- sox12.S (SRY-box 12 S homeolog): located in, IC PMID:12890561; IEA
- sox17a.L (SRY-box 17 alpha L homeolog): located in, IDA PMID:9363948; IEA
- sox17b.S (SRY (sex determining region Y)-box 17 beta, gene 1 S homeolog): located in, IDA PMID:9363948; IEA
- sox3.S (SRY-box 3 S homeolog): located in, IDA PMID:14522872; IEA
- sox9.S (SRY-box 9 S homeolog): located in, IDA PMID:11807034; ISS; IEA
- tbpl2.L (TATA-box binding protein like 2 L homeolog): located in, IDA PMID:15345743; IEA
- tcf7l1.L (transcription factor 7 like 1 L homeolog): located in, IC PMID:9308964; IEA
- thrb.L (thyroid hormone receptor, beta L homeolog): located in, IDA PMID:7590246; IEA
- topbp1.L (DNA topoisomerase II binding protein 1 L homeolog): located in, IDA PMID:16923121; IDA PMID:20116089; IEA
- tp53.L (tumor protein p53 L homeolog): located in, IEA; ISS | is active in, IC PMID:28427856
- tp53bp1.S (tumor protein p53 binding protein 1 S homeolog): located in, IDA PMID:11042216; IEA
- vcp.S (valosin containing protein S homeolog): located in, IDA PMID:10682845; IDA PMID:2140770; IEA
- vegt.L (vegt protein L homeolog): located in, IDA PMID:9012531; IEA
- ventx1.2.S (VENT homeobox 1, gene 2 S homeolog): located in, IC PMID:12050139; IC PMID:9545242; IEA
- ventx1.L (VENT homeobox 1 gene 1 L homeolog): located in, IC PMID:10926781; IEA
- vxn.L (vexin L homeolog): located in, IDA PMID:29518376; IEA
- wdr1.L (WD repeat domain 1 L homeolog): located in, IDA PMID:10212149; IEA
- wee2.L (WEE2 oocyte meiosis inhibiting kinase L homeolog): located in, IDA PMID:15583029; IEA
- xpa.L (xeroderma pigmentosum, complementation group A L homeolog): located in, IMP PMID:11772010; IEA
- zbtb33.S (zinc finger and BTB domain containing 33 S homeolog): located in, IC PMID:15543138; IEA
- zic1.S (Zic family zinc finger 1 S homeolog): located in, IDA PMID:9655809; IEA
- zic2.L (Zic family member 2 L homeolog): located in, IDA PMID:9634234; IEA
- zmynd8.S (zinc finger, MYND-type containing 8 S homeolog): located in, IDA PMID:20331974; IEA
- znf346.S (zinc finger protein 346 S homeolog): located in, IDA PMID:9268652; IEA
- znf423.L (zinc finger protein 423 L homeolog): located in, IEA; ISS PMID:20547764

Genes annotated directly: located in, IEA (4124):
a1cf.L, aatf.S, abhd14b.L, abitram.S, abl1.S, abraxas2.S, abt1.L, acd.L, acd.S, acot13.S, actl6a.L, actl6a.S, actr5.S, actr8.S, adad1.L, adad2.S, adar.S, adarb1.L, adat2.L, adk.S, adnp.L, adnp.S, adprs.L, adprs.S, adrm1.L,
adrm1.S, aebp2.S, aen.L, aff1.L, aff2.S, aff4.L, afg2b.L, afmid.L, agbl5.L, agbl5.S, agfg1.S, agtpbp1.S, ahctf1.L, ahdc1.L, ahdc1.S, ahr.L, ahr.S, ahrr.L, aicda.L, aicda.S, aifm1.L, aifm2.S, aimp2.L, aimp2.S, aipl1.L,
aipl1.S, ak6.L, ak6.S, akap8l.L, akirin1.L, akirin1.S, akirin2.S, akt1.S, aldh7a1.L, aldh7a1.S, alkbh1.L, alkbh3.L, alkbh8.S, alx1.S, alx4.L, alx4.S, ambra1.S, anapc1.S, anapc11.L, anapc13.2.L, anapc16.L, anapc16.S, anapc4.L, anapc5.L, ankrd1.L,
ankrd1.S, ankrd11.L, ankrd11.S, ankrd16.L, ankrd2.L, ankrd2.S, ankrd34b.L, ankrd54.L, ankrd54.S, anln.L, anp32a.S, anp32b.L, anp32c.L, anp32c.S, anp32e.L, anp32e.S, anxa1.2.L, anxa1.2.S, anxa1.L, anxa1.S, apc.S, apex1.L, apex1.S, apex2.L, api5.L,
api5.S, aplf.L, appbp2.L, appbp2.S, appl1.L, appl1.S, appl2.L, ar.L, arglu1.S, arhgap35.L, arhgap35.S, arid1b.L, arid1b.S, arid3a.L, arid3a.S, arid3b.L, arid3b.S, arid5b.L, arid5b.S, arih1.L, arih2.L, ark2n.L, ark2n.S, arl2bp.L, arl4a.L,
arl4a.S, armc8.S, arnt.L, arnt.S, arnt2.L, arnt2.S, arpc1b.L, arpc1b.S, arpc3.S, arrb1.S, arvcf.L, arx.L, arx.S, ascl1.L, ascl1.S, ascl2.L, ascl2.S, asf1a.L, asf1b.L, ash2l.L, ash2l.S, aspa.L, aspm.L, asxl1.L, asxl1.S,
asxl3.L, asxl3.S, atad2b.L, atf1.L, atf1.S, atf2.L, atf2.S, atf4.L, atf4.S, atf5.2.S, atf6.L, atf6.S, atf7.L, atf7.S, atf7ip.L, atf7ip.S, atm.L, atn1.L, atoh1.L, atoh1.S, atosa.L, atosa.S, atosb.L, atr.L, atrx.L,
atxn1.L, atxn1.S, atxn1l.L, atxn1l.S, atxn3.L, atxn3.S, atxn7l3.L, atxn7l3.S, axin1.L, axin1.S, bach2.L, bach2.S, banf1.L, banf1.S, banf2.L, banp.L, banp.S, bap1.S, barhl1.L, barhl1.S, barhl2.L, barhl2.S, barx1.L, barx1.S, barx2.L,
bax.L, bax.S, baz1a.L, baz1b.L, baz1b.S, baz2a.L, baz2b.L, baz2b.S, bbx.L, bcas2.L, bcas3.L, bccip.L, bcl11a.L, bcl11a.S, bcl11b.L, bcl11b.S, bcl6.L, bcl6.S, bcl9.L, bcl9.S, bcl9l.L, bcl9l.S, bcorl1.L, bcorl1.S, bhlha15.L,
bhlha15.S, bhlhe22.L, bhlhe22.S, bhlhe23.L, bhlhe40.L, bhlhe40.S, bhlhe41.L, bhlhe41.S, bin1.L, bin1.S, birc2.L, birc2.S, birc5.S, bivm.L, bivm.S, bix1.2.S, bix1.3.L, bix1.3.S, bix1.L, bix1.S, bkgd.L, blcap.L, blcap.S, blm.L, blm.S,
bmal1.L, bmal1.S, bmi1.L, bmi1.S, bms1.L, bop1.L, bop1.S, bptf.L, bptf.S, brca1.L, brd1.L, brd1.S, brd2.S, brd7.L, brd8.L, brd8.S, brdt.S, brf1.L, brf2.L, brf2.S, brms1.L, brms1l.L, brms1l.S, brpf1.L, brpf1.S,
brpf3.S, bsx.L, bsx.S, btaf1.L, bub3.L, bub3.S, bud23.L, bud31.L, c1d.L, c2h2orf49.S, c7h1orf174.L, c8h19orf33.L, c8h19orf33.S, c8h9orf78.L, cabin1.L, cacybp.S, cad.L, calcoco1.L, calcoco1.S, camk1.L, camk1.S, camk1d.S, camk2n2.S, camk4.L, camk4.S,
camkk1.S, camkk2.L, camkk2.S, camkmt.L, camta2.L, cand1.L, carm1l.L, carnmt1.S, cask.L, cask.S, casp10.L, casp10.S, casp6.L, casp8.L, cbfa2t2.L, cbfa2t2.S, cbfa2t3.L, cbfa2t3.S, cbfb.L, cbfb.S, cbll1.L, cbs.L, cbs.S, cbx1.L, cbx1.S,
cbx2.L, cbx2.S, cbx3.L, cbx3.S, cbx4.S, cbx5.L, cbx5.S, cbx6.L, cbx6.S, cbx7.L, cbx7.S, cbx8.S, cchcr1.L, ccna1.S, ccnb1.2.S, ccnc.L, ccnd1.S, ccnd2.L, ccnd2.S, ccndbp1.S, ccndx.L, ccne1.L, ccne1.S, ccne2.L, ccne2.S,
ccnh.L, ccnk.L, ccnk.S, ccnl1.L, ccnl1.S, ccnl2.L, ccnl2.S, ccnt1.L, ccnt1.S, ccnt2.L, ccnt2.S, cd2bp2.L, cd2bp2.S, cdc14a.L, cdc14a.S, cdc14b.L, cdc14b.S, cdc26.L, cdc27.L, cdc27.S, cdc40.L, cdc40.S, cdc45.L, cdc45.S, cdc6.L,
cdc6.S, cdc73.L, cdc73.S, cdca7.L, cdca7.S, cdca7e.L, cdca7l.L, cdca7l.S, cdca8.L, cdca8.S, cdca9.S, cdk1.L, cdk1.S, cdk10.L, cdk11b.S, cdk19.L, cdk19.S, cdk20.S, cdk2ap1.L, cdk2ap1.S, cdk5r1.L, cdk5r1.S, cdk7.L, cdk8.L, cdk8.S,
cdk9.L, cdk9.S, cdkl2.L, cdkl5.L, cdkl5.S, cdkn1a.L, cdkn1a.S, cdkn1b.S, cdkn2d.L, cdkn2d.S, cdknx.L, cdt1.L, cdt1.S, cdx1.L, cdx1.S, cdx2.L, cdx2.S, cdx4.L, cdx4.S, cdyl.L, cdyl.S, cdyl2.L, cdyl2.S, cebpa.L, cebpa.S,
cebpb.L, cebpb.S, cebpd.L, cebpd.S, cebpe.L, cebpe.S, cebpg.L, cebpg.S, cebpz.L, cebpz.S, celf1.L, celf1.S, celf2.L, celf2.S, celf3.L, celf3.S, celf4.L, celf5.S, cenpa.L, cenpc.L, cenph.L, cenpk.L, cenpl.S, cenpm.L, cenpn.L,
cenpn.S, cenpo.L, cenps.L, cenpt.L, cenpu.L, cep164.L, cep164.S, cers2.S, cers3.L, cers3.S, cers5.L, cers5.S, cers6.L, cfap20.S, cfap299.L, cfap36.L, cfap68.L, cgf66.S, cgrrf1.L, chaf1a.L, chaf1a.S, chaf1b.L, champ1.S, chd1.L, chd1.S,
chd2.L, chd3.L, chd4.L, chd4.S, chd6.L, chd6.S, chd7.L, chd7.S, chd8.L, chd8.S, chd9.L, chek1.L, chp1.L, chp1.S, chrac1.S, chtf18.L, chtf8.L, chuk.S, ciapin1.L, cidea.S, cilk1.L, cinp.S, cited1.L, cited2.L, cited4.L,
cited4.S, clic4.L, clic4.S, clk1.L, clk2.L, clk2.S, clk3.L, clns1a.L, clock.L, clock.S, clp1.L, clspn.S, clu.L, cmip.L, cmip.S, cmpk1.L, cmpk1.S, cmtm8.L, cmtr1.L, cmtr2.L, cnot1.L, cnot1.S, cnot10.L, cnot10.S, cnot11.L,
cnot11.S, cnot2.S, cnot3.L, cnot3.S, cnot4.S, cnot7.S, cnot8.L, cnot8.S, cnot9.L, coe3l.L, coil.L, commd6.S, cop1.L, cop1.S, cops2.L, cops2.S, cops3.L, cops3.S, cops4.L, cops5.L, cops6.S, cops7b.L, cops7b.S, cops8.L, cops8.S,
cplx2.L, cplx2.S, cpne1.L, cpne1.S, cpne2.S, cpne3.L, cpne3.S, cpne7.S, cpsf2.L, cpsf2.S, cpsf3.L, cpsf3.S, cpsf4.L, cpsf4.S, cpsf4l.S, cpsf6.L, cpsf7.L, cpsf7.S, crbn.L, crbn.S, crcp.S, creb1.L, creb1.S, creb3l1.L, creb3l1.S,
creb3l2.L, creb3l2.S, creb5.L, creb5.S, crebbp.L, crebbp.S, crebl2.L, crebl2.S, crem.L, crem.S, crtc1.L, crtc1.S, crtc2.S, crtc3.L, crtc3.S, cry1.L, cry1.S, cryaa.L, cryaa.S, cse1l.L, cse1l.S, csnk2a1.S, csnk2b.S, csrnp1.L, csrnp1.S,
csrnp2.L, csrnp3.L, csrnp3.S, csrp1.L, csrp2.L, csrp2.S, csrp3.L, cstf1.L, cstf1.S, cstf2.L, cstf3.S, ctbp1.S, ctbp2.L, ctbp2l.L, ctc1.S, ctcf.L, ctcf.S, ctdp1.L, ctdp1.S, ctdspl2.L, ctdspl2.S, ctnna1.L, ctnna1.S, ctnna2.L, ctnna2.S,
ctnnbip1.L, ctnnbip1.S, ctnnbl1.L, ctnnbl1.S, ctnnd1.L, ctps2.L, ctr9.L, ctr9.S, cuedc2.L, cuedc2.S, cul2.L, cul2.S, cul4b.S, cul5.L, cul5.S, cutc.L, cux1.L, cux1.S, cux2.L, cux2.S, cwc25.L, cwc25.S, cwc27.S, cxcr4.S, cxxc1.S,
cygb.L, cygb.S, dach1.L, dach1.S, dach2.L, dact1.L, dact1.S, daxx.L, dbf4.L, dbf4b.L, dbp.S, dbx1.L, dbx1.S, dbx2.L, dcaf1.L, dcaf1.S, dcaf12.L, dcaf12.S, dcaf7.S, dcaf8.S, dck.1l.L, dck.2.L, dck.L, dck.S, dclre1a.L,
dclre1b.L, dclre1c.S, dcp1a.L, dcp1a.S, dcp1b.L, dcp1b.S, dcp2.L, dcp2.S, dcps.L, dcun1d1.L, dcun1d1.S, dcun1d2.L, dcun1d2.S, dcun1d3.S, dcun1d5.L, dcun1d5.S, ddb2.L, ddx19b.L, ddx19b.S, ddx23.L, ddx23.S, ddx24.L, ddx25.L, ddx39a.L, ddx39a.S,
ddx39b.L, ddx3x.S, ddx41.L, ddx42.L, ddx42.S, ddx47.L, ddx54.L, ddx54.S, deaf1.L, dek.L, dera.S, desi1.L, dffb.S, dgkz.S, dhrs7b.L, dhx15.S, dhx32.L, dhx38.L, dhx38.S, dido1.S, dlst.L, dlst.S, dlx2.L, dlx2.S, dlx3.L,
dlx3.S, dlx4.L, dlx4.S, dlx5.L, dlx5.S, dlx6.L, dlx6.S, dmap1.L, dmbx1.L, dmbx1.S, dmc1.L, dmrt1.L, dmrt1.S, dmrt2.L, dmrt2.S, dmrt3.L, dmrt3.S, dmrta1.L, dmrta1.S, dmrta2.L, dmrta2.S, dmtf1.S, dna2.S, dnaaf4.L, dnaja1.L,
dnaja1.S, dnaja3.L, dnaja3.S, dnajb6.L, dnajb6.S, dnajc17.L, dnajc17.S, dnajc27.L, dnajc27.S, dnajc7.L, dnajc7.S, dnajc8.L, dnajc8.S, dnmt3a.S, dnttip1.L, dnttip1.S, dot1l.L, dot1l.S, dpf1.L, dpf1.S, dpf2.L, dpf2.S, dpf3.L, dph1.L, dph2.L,
dppa2.L, dpy30.L, dpy30.S, dr1.L, dr1.S, drap1.L, drap1.S, drg1.L, drgx.L, drgx.S, dscc1.L, dst.L, dstn.L, dstn.S, dtnbp1.L, dtnbp1.S, dtx3l.S, dus1l.L, dus1l.S, dusp10.L, dusp10.S, dusp11.2.S, dusp11.L, dusp11.S, dusp12.L,
dusp14.L, dusp14.S, dusp18.L, dusp22.S, dusp23.L, dusp3.L, dusp4.L, dusp5.L, dusp5.S, duxa.L, dynlt3.L, dyrk2.L, dyrk2.S, dzip1l.S, e2f1.L, e2f1.S, e2f3.L, e2f3.S, e2f4.L, e2f4.S, e2f5.L, e2f5.S, e2f6.L, e2f6.S, e2f7.L,
e2f7.S, e2f8.L, e4f1.L, e4f1.S, eaf1.L, eaf1.S, eaf2.L, eaf2.S, ebf1.S, ebf2.L, ebf2.S, ebf3.S, ect2.L, ect2.S, edc4.L, edc4.S, edf1.L, edf1.S, eed.L, eed.S, eef1akmt2.S, eef1e1.L, eef2.L, eef2.S, eefsec.S,
eftud2.L, eftud2.S, egfr.L, egfr.S, egln1.S, egln2.L, egln3.L, egln3.S, egr2.L, egr3.L, egr3.S, egr4.L, ehf.S, ehmt1.L, ehmt2.L, eif1ad.L, eif3e.L, eif3e.S, eif3k.L, eif3k.S, eif4e.L, eif5a2.L, elf1.L, elf1.S, elf2.L,
elf2.S, elf3.L, elf3.S, elf5.L, elf5.S, elf5l.L, elk1.L, elk1.S, elk3.L, elk3.S, elk4.L, elk4.S, ell.L, ell.S, ell2.L, ell3.L, ell3.S, eloa.L, eloa.S, elob.L, eloc.S, elof1.L, elp1.S, elp2.S, elp3.L,
elp4.S, elp6.L, eme1.L, eme2.L, emp2.L, emp2.S, emsy.S, emx1.L, emx1.S, emx1l.L, emx1l.S, emx2.L, emx2.S, en1.L, en1.S, en2.L, en2.S, endoul.S, enoph1.S, eny2.L, eny2.S, eomes.L, eomes.S, ep300.L, ep300.S,
ep400.L, epas1.L, epas1.S, epb41.L, epb41.S, epc2.L, epc2.S, epm2a.L, erbb2.L, erbb2.S, erbb4.L, erbb4.S, ercc1.L, ercc2.L, ercc3.L, ercc5.L, ercc6.L, ercc6l2.L, erf.S, erfl.L, erfl.S, erg.L, erg.S, errfi1.L, esco1.L,
esco2.S, esf1.L, espl1.S, esr-5.L, esr1.S, esr2.L, esrp1.S, esrra.L, esrra.S, esrrg.L, esrrg.S, esrrgr.L, ess2.L, ess2.S, ets1.L, ets2.L, ets2.S, etv1.S, etv2.L, etv2.S, etv3.L, etv3.S, etv4.L, etv6.L, etv6.S,
evx1.L, evx1.S, evx2.L, ewsr1.L, ewsr1.S, exosc1.L, exosc2.S, eya1.L, eya1.S, eya2.S, eya3.L, eya3.S, eya4.L, ezh1.L, ezh1.S, ezh2.L, ezh2.S, fam107a.S, fam110d.L, fan1.L, fancd2.L, fancl.L, fancm.L, faslg.L, faslg.S,
fbp2.L, fbxl21.L, fbxl3.L, fbxl3.S, fbxl5.L, fbxo11.L, fbxo11.S, fbxo32.L, fbxo32.S, fbxo7.L, fbxo7.S, fbxw7.L, fbxw7.S, fem1b.S, fezf1.L, fezf1.S, fezf2.L, fezf2.S, fgf1.L, fgf1.S, fgf2.L, fgf2.S, fgfr1.L, fhl2.L, fhl2.S,
fhl3.L, fhl3.S, fhl5.L, fhl5.S, figla.L, fignl1.L, fip1l1.L, fip1l1.S, fkbp4.L, fkbp4.S, fkbp8.L, flad1.L, fli1.L, fli1.S, fli1b.L, fli1b.S, flii.L, flii.S, flt4.L, flt4.S, fmn1.L, foxa2.S, foxb1.L, foxb2.L, foxc1.S,
foxd1.S, foxd2.L, foxd3.S, foxd4l1.L, foxe1.S, foxe3.S, foxf2.S, foxh1.2.L, foxi1.S, foxi3.S, foxj1.2.S, foxj2.L, foxj2.S, foxj3.L, foxj3.S, foxk2.S, foxl1.L, foxl1.S, foxl2.L, foxl2.S, foxn1.S, foxn2.L, foxn2.S, foxn3.L, foxn3.S,
foxn4.L, foxo1.S, foxo3.S, foxo4.L, foxo4.S, foxo6.L, foxo6.S, foxp1.L, foxp1.S, foxp2.S, foxp3.L, foxq1.L, foxq1.S, foxr1.L, fsd1.L, ftsj3.L, fubp1.L, fubp1.S, fus.S, g2e3.L, g2e3.S, gabpa.L, gabpa.S, gabpb1.L, gabpb1.S,
gabpb2.S, gadd45a.L, gadd45a.S, gadd45b.L, gadd45b.S, gadd45g.L, gadd45g.S, gadd45gip1.S, gapdh.L, gata1.L, gata1.S, gata2.L, gata3.L, gata3.S, gata4.L, gata5.L, gata6.S, gatad2a.L, gatad2a.S, gatad2b.S, gbx1.S, gbx2.2.L, gbx2.2.S, gbx2.L, gbx2.S,
gcfc2.S, gch1.L, gch1.S, gchfr.L, gck.L, gckr.L, gcm1.L, gcm1.S, gcm2.L, gcm2.S, gemin2.S, gemin6.L, gemin6.S, gfi1.L, gfi1.S, gfi1b.L, gid8.L, gins1.S, gins3.L, gli1.L, gli2.L, gli2.S, gli3.S, glis2.L, glis2.S,
glis3.L, glis3.S, glyr1.L, glyr1.S, gmnc.L, gmnn.L, gmnn.S, gnai1.L, gnai1.S, gnaq.S, gnl3l.S, gpbp1.L, gpbp1l1.L, gpbp1l1.S, gper1.L, gper1.S, gpn1.L, gpn3.L, gps1.L, gps1.S, grhl1.L, grhl1.S, grhl2.L, grhl2.S, grhl3.L,
grhl3.S, grk5.S, grwd1.S, gsc.L, gsc.S, gsc2.S, gsk3b.L, gsk3b.S, gstp1.L, gsx1.L, gsx1.S, gsx2.L, gsx2.S, gtf2a1.L, gtf2a1.S, gtf2a1l.L, gtf2a2.L, gtf2a2.S, gtf2b.S, gtf2e1.2.L, gtf2e1.L, gtf2e2.L, gtf2f1.L, gtf2f2.S, gtf2h1.L,
gtf2h1.S, gtf2h2.S, gtf2h3.L, gtf2h4.S, gtf2h5.L, gtf2i.L, gtf2i.S, gtf2ird1.L, gtf2ird1.S, gtf3a.L, gtf3c2.L, gtf3c5.S, gtf3c6.L, gyg1.L, gyg1.S, gyg2.L, gzf1.L, gzf1.S, h1-0.L, h1-0.S, h1-10.S, h1-6.L, h1-8.L, h2ac1.S, h2ac17.L,
h2ac7.S, h2aj.S, h2ax.2.L, h2ax.2.S, h2ax.L, h2ax.S, h2axl.S, h2az1.L, h2bc11.S, h3-3a.L, h3-5.L, h3-5.S, h3c14.L, h3c8.S, h4c1.L, habp4.L, habp4.S, hand1.L, hand2.L, hand2.S, hapstr1.L, harbi1.L, hat1.L, hat1.S, hbox10.S,
hbp1.L, hbp1.S, hcfc1.S, hcfc2.L, hdac1.L, hdac1.S, hdac2.L, hdac2.S, hdac4.L, hdac4.S, hdac5.L, hdac5.S, hdac6.L, hdac7.L, hdac7.S, hdac8.L, hdac9.L, hdac9.S, hdgfl2.S, hdlbp.L, hdlbp.S, hdx.L, helb.L, hells.L, helt.L,
helz.L, helz.S, hemk2.L, herc2.L, hes3.L, hes3.S, hes5.10.L, hes5.10.S, hes5.2.L, hes5.2.S, hes5.3.L, hes5.3.S, hes5.4.L, hes5.4.S, hes5.5.L, hes5.5.S, hes5.6.L, hes5.6.S, hes5.7.L, hes5.7.S, hes5.8.L, hes5.8.S, hes5.9.L, hes5.9.S, hes5.L,
hes5.S, hes6.2.L, hes6.2.S, hes6.L, hes6.S, hes7.2.L, hes7.2.S, hesx1.S, hexim1.L, hexim1.S, hey1.L, hey2.L, hhex.S, hic1.L, hic2.L, hic2.S, hif1a.L, hif1a.S, hinfp.L, hip1.L, hipk1.L, hipk1.S, hipk2.L, hipk3.L, hipk3.S,
hira.L, hira.S, hirip3.L, hirip3.S, hivep1.L, hivep1.S, hivep2.L, hivep3.L, hivep3.S, hlf.L, hlf.S, hltf.L, hlx.L, hlx.S, hmbox1.L, hmbox1.S, hmg20a.L, hmga2.L, hmga2.S, hmgb1.L, hmgb1.S, hmgb2.L, hmgb2.S, hmgb3.L, hmgb3.S,
hmgn1.L, hmgn1.S, hmgn2.L, hmgn2.S, hmgn3.L, hmgn3.S, hmx2.S, hmx3.L, hmx3.S, hnf1a.L, hnf1a.S, hnf1b.L, hnf4a.L, hnf4a.S, hnf4b.L, hnf4b.S, hnf4g.L, hnf4g.S, hnrnpa1.L, hnrnpa1.S, hnrnpa2b1.L, hnrnpa2b1.S, hnrnpa3.L, hnrnpa3.S, hnrnpab.L,
hnrnpab.S, hnrnpc.L, hnrnpc.S, hnrnpd.L, hnrnpdl.L, hnrnpdl.S, hnrnph3.L, hnrnph3.S, hnrnpl.L, hnrnpl.S, hnrnpll.L, hnrnpll.S, hnrnpm.L, hnrnpu.L, hnrnpul1.L, hnrnpul1.S, hnrnpul2.L, homez.L, homez.S, hopx.L, hopx.S, hoxa1.L, hoxa1.S, hoxa10.L, hoxa10.S,
hoxa11.S, hoxa13.L, hoxa13.S, hoxa2.L, hoxa2.S, hoxa3.L, hoxa3.S, hoxa5.L, hoxa5.S, hoxa7.L, hoxa7.S, hoxa9.L, hoxa9.S, hoxb1.L, hoxb1.S, hoxb2.S, hoxb3.S, hoxb4.S, hoxb5.S, hoxb6.L, hoxb6.S, hoxb7.L, hoxb7.S, hoxb8.L, hoxb8.S,
hoxb9.S, hoxc10.L, hoxc10.S, hoxc11.L, hoxc11.S, hoxc12.L, hoxc12.S, hoxc13.L, hoxc13.S, hoxc3.L, hoxc3.S, hoxc4.L, hoxc4.S, hoxc5.L, hoxc6.L, hoxc6.S, hoxc9.L, hoxc9.S, hoxd1.L, hoxd1.S, hoxd10.L, hoxd10.S, hoxd11.L, hoxd13.L, hoxd13.S,
hoxd3.L, hoxd3.S, hoxd4.L, hoxd8.L, hoxd8.S, hoxd9.L, hoxd9.S, hpf1.L, hsbp1.L, hsbp1.S, hsf1.S, hsf2.2.L, hsf2.L, hsf4.L, hsf4.S, hspa12a.S, hspb1.L, hspb1.S, hsph1.L, hsph1.S, htatsf1.S, htt.L, id3.L, id3.S, id4.L,
ifi35.L, igf2bp3.L, igf2bp3.S, ighmbp2.L, ik.L, ikbkb.L, ikbkg.L, ikzf1.L, ikzf1.S, ikzf2.L, ikzf2.S, ikzf3.L, ikzf4.S, ikzf5.S, il16.L, ilf2.L, ilf2.S, ilrun.S, impdh1.L, impdh2.L, impdh2.S, incenp.L, incenp.S, ing1.L, ing1.S,
ing2.L, ing2.S, ing3.L, ing3.S, ing4.L, ing4.S, ing5.L, ing5.S, inka2.L, ino80.L, ino80e.L, ino80e.S, inpp4a.L, inpp4a.S, insm1.S, insm2.L, ints10.L, ints11.L, ints12.L, ints12.S, ints14.S, ints2.S, ints3.L, ints7.S, ipo11.S,
ipo13.L, ipo13.S, ipo4.L, ipo5.L, ipo5.S, ipo7.L, ipo7.S, ipo8.L, ipo9.L, ipo9.S, ippk.L, ippk.S, irak1bp1.S, irf1.L, irf1.S, irf10.L, irf2.L, irf2.S, irf2bp2.L, irf2bp2.S, irf2bpl.L, irf3.L, irf3.S, irf4.S, irf5.L,
irf5.S, irf6.2.L, irf6.S, irf7.L, irf8.L, irf8.S, irf9.L, irf9.S, irx2.S, irx3.S, irx5.S, isg20l2.S, isl1.S, isl2.L, isl2.S, isy1.L, itch.L, itch.S, itgb1bp1.S, ivns1abp.L, iws1.L, iws1.S, jade1.L, jade1.S, jak2.L,
jarid2.L, jarid2.S, jazf1.L, jmjd1c.L, jmjd1c.S, jmjd7.S, jpt1.L, jpt1.S, jpt2.S, jrk.S, jun.L, jun.S, kansl2.L, kansl2.S, kansl3.L, kars1.L, kars1.S, kat14.L, kat2a.S, kat2b.S, kat5.L, kat6a.S, kat7.L, kctd10.L, kctd15.L,
kdm1a.L, kdm1b.L, kdm2a.L, kdm3a.L, kdm3a.S, kdm3b.L, kdm3b.S, kdm4a.L, kdm4a.S, kdm4c.L, kdm4c.S, kdm5b.S, kdm5c.L, kdm5c.S, kdm6a.S, kdm6b.L, kdm6b.S, kdm8.L, kdr.L, kdr.S, keap1.L, keap1.S, khdrbs1.S, khdrbs2.S, khdrbs3.L,
khdrbs3.S, khsrp.L, khsrp.S, kif14.L, kif14l.L, kif18a.L, kif18b.L, kif18b.S, kif22.L, kif22.S, kif23.L, kif23.S, kif2c.L, kif2c.S, kif4a.S, kin.S, klf10.L, klf10.S, klf11.L, klf11.S, klf12.L, klf12.S, klf13.L, klf13.S, klf15.2.L,
klf15.2.S, klf15.L, klf15.S, klf17.1.S, klf17.L, klf2.S, klf3.L, klf3.S, klf4.L, klf4.S, klf5.L, klf6.L, klf6.S, klf7.L, klf7.S, klf8.L, klf9.L, klf9.S, klhl15.L, klhl20.L, klhl22.L, klhl22.S, kmt2a.L, kmt2a.S, kmt2b.L,
kmt2c.S, kmt2d.L, kmt5a.L, kmt5a.S, kmt5b.L, kmt5b.S, kmt5c.L, kmt5c.S, kpna2.L, kpna2.S, kpna3.L, kpna3.S, kpna4.L, kpna4.S, kpna7.S, l3mbtl2.L, l3mbtl3.S, lacc1.L, lancl2.L, lancl2.S, larp6.L, larp6.S, larp6l.L, larp6l.S, larp7.L,
lbh.L, lbh.S, lbr.S, lbx1.L, lbx1.S, lcor.L, lcorl.S, ldb1.L, ldb1.S, lef1.L, lef1.S, leo1.S, lgals3.L, lhx1.S, lhx2.L, lhx2.S, lhx3.L, lhx3.S, lhx4.L, lhx4.S, lhx5.L, lhx5.S, lhx8.L, lhx8.S, lhx9.L,
lhx9.S, lig1.L, lig3.L, lig4.L, limd1.L, limk1.L, limk1.S, lin54.S, lin9.L, lin9.S, lmo2.L, lmx1a.L, lmx1a.S, lmx1b.L, loxl2.S, lpp.L, lpp.S, lrpprc.L, lrrc61.L, lsm2.L, lsm3.L, lsm3.S, lsm4.L, lsm4.S, lsm5.L,
lsm6.L, lsm7.S, lsm8.L, lsm8.S, lyar.L, lyn.S, lyrm4.L, mab21l1.L, mab21l1.S, macc1.L, macc1.S, macroh2a1.L, macroh2a2.L, macroh2a2.S, mad2l1.L, mad2l1.S, mael.L, mafb.S, maff.L, maff.S, mafg.L, mafk.L, magoh.L, magoh.S, mak.L,
maml1.L, maml2.L, maml2.S, maml3.S, map2k1.L, map2k1.S, map2k7.L, map2k7.S, map3k20.L, mapk4.L, mapk4.S, mapk6.S, mapk8.L, mapkap1.L, mapkap1.S, mapkapk5.L, mapkapk5.S, mapkbp1.S, mastl.S, matr3.L, matr3.S, maz.L, maz.S, mbd1.L, mbd1.S,
mbd2.L, mbd2.S, mbd3.S, mbd4.L, mbd5.L, mbd5.S, mbnl1.L, mbnl1.S, mbnl2.L, mbnl2.S, mbnl3.L, mbnl3.S, mbtd1.L, mcidas.L, mcm2.L, mcm2.S, mcm3.L, mcm4.L, mcm4.S, mcm5.L, mcm5.S, mcm6.2.L, mcm6.L, mcm6.S, mcm7.L,
mcm7.S, mcm8.L, mcm9.L, mcrip1.L, mcrip1.S, mcrip2.L, mcrip2.S, mdc1.L, mdm2.L, mdm2.S, mdm4.S, mecom.S, mecp2.S, med10.L, med10.S, med11.S, med12.L, med13.L, med13.S, med13l.L, med13l.S, med14.L, med15.L, med15.S, med16.L,
med16.S, med17.L, med18.L, med18.S, med20.S, med21.L, med22.L, med22.S, med23.L, med24.L, med25.L, med25.S, med26.L, med26.S, med27.L, med27.S, med28.L, med29.L, med30.L, med30.S, med31.L, med4.L, med4.S, med6.L, med7.L
